# WRKY14 (AT1G30650) (part 2 of 2)

Organism: Arabidopsis thaliana
Source: AGRIS AtRegNet

DAP-seq targets, PMID 27203113, continued:
RPSAb, NodGS, AT1G10385, AT4G08450, AT1G45242, AT3G03852, TTA1, SRO2, AT2G31335, MYB30, AT3G51440, ER, DL1, AT2G44600, AT5G58520, FBW2, HB-7, AT3G03500, BGAL17, ATCSLA09, FLA1, XT2, FD3, AT5G05040, UBC26,
AT2G27630, AT1G32120, HSFB3, AT1G13310, ROPGEF1, AT3G05640, AT5G22390, AT3G09030, FNR1, ERG28, ACX1, ABI1, SWEET12, TET14, RGF7, AT4G30490, AT1G74450, AT1G55535, AT2G24370, AT5G03390, AT4G03816, AT5G51270, AT2G31990, ZF1, AT1G75640,
AT2G28440, AT1G13820, AT4G22030, AT1G18850, AT5G42050, AT1G16930, RLP19, GA2OX4, AT1G33930, PRXCA, GRI, AT1G28840, DEL3, AT4G15270, AT4G00165, AT1G49030, HDA18, STT3A, LINC4, RGP3, LCBK2, AT3G10260, AT3G60090, AT3G45935, AT5G36925,
AT1G22060, AT2G47720, WRKY11, AT1G55690, AT1G26800, AT1G59865, AT1G74360, AT4G17660, AT3G58890, AT1G21300, AT1G19000, AT1G20490, AT2G17760, AT1G66930, CHIA, CYP82C4, CYP735A2, AT1G23840, POLA2, DMP1, AT5G09672, VDAC2, ISU1, AT3G57350, AT3G27220,
AT2G33910, RLP15, AT4G40065, AT4G21700, PHT1;9, GLR1.3, KNAT2, ATG2, AT5G03795, CYP81F3, AT2G15170, AT5G21110, EXLA3, AT4G38250, AT2G13170, AT1G02610, hemb2, PSAD-2, AT2G22802, AT4G07475, AT3G28950, BGAL16, AT1G05650, AT2G33970, AT3G20160,
WRKY29, LUL3, IAA7, AT2G44770, AT3G12390, IRX12, BT2, AT1G66345, AT1G34050, AT3G27360, AT2G06822, SUB1, LARP1a, AT3G17070, AT5G03490, AT3G50210, AT5G31804, AGL66, AT5G45660, GYRA, AT3G01030, AT5G44990, WAT1, AT5G59680, GPAT7,
AT3G49950, MIR166a, AT3G50764, PID, AT3G03670, AT4G38060, HB4, GSR2, MYB84, AT3G29220, AT2G34120, AT4G08850, KCS20, AT3G58600, TPPB, BCA4, AT3G59052, GAPB, PSK6, AT5G08480, PEX11D, AT5G55132, EXO70H2, AT1G54920, BZIP53,
AT5G25754, AT1G13380, CYP72A7, SEC5B, AT1G67635, ACHT5, AT3G62850, ASY3, ROC1, AT2G33890, AT3G29140, AT1G11440, AT2G03510, AT3G59455, MYB39, AT1G05790, AT3G25600, AT5G13240, AAT1, WIP1, AT2G22530, LOX5, AT3G16510, AT4G09870, AT5G51340,
ABCG21, ARK2, GLR2.1, GONST4, TOC64-V, ATHM2, AT2G01050, AT3G26770, AT3G06880, AT1G56190, ATBCAT-5, GA3OX2, CAM3, AT1G28250, XBAT34, AT4G15070, AT5G39581, CRK10, AT2G13910, AT5G52840, GSA2, AT5G27705, AT1G30700, DOF1, IAMT1,
ACLA-1, ARFB1C, AT3G15250, AT4G15960, CYP81D8, HSFA7A, AT1G46192, AT1G51823, AT4G04745, ATSAC1B, AT1G11210, IAR1, AT5G65320, AT4G12270, AT2G36680, PBP1, AT2G03900, AT5G57970, GDH1, GH3.17, AT1G03210, AT4G25620, MMP, AT4G00905, LYM2,
LCR38, AT2G23200, AT2G14878, ERO1, NRPB12, AT3G07750, AT3G62220, MIR165a, AT5G25970, AT4G19460, AT4G00890, AGL16, CB5-C, AT5G21050, UGT76B1, AT4G00955, AT5G11325, AT3G15518, AT2G32179, RLP7, AT3G60110, HEMA2, AT5G42440, PUB17, AT3G22030,
AT5G05350, RGLG2, AT5G22560, AT1G38140, AT4G40020, AT5G22270, GOX3, GLR5, ECA3, AT5G35910, AT5G13250, AT1G45688, AT4G29270, AT1G18910, AT3G13800, GER1, AT5G01670, AT4G23470, SOL1, AT4G15620, AT5G11500, P4H5, AT1G62660, NAP1;3, AT3G62580,
AT3G62080, AT5G51220, AT3G47090, AT1G56480, SQD2, LACS3, AT5G47070, AT2G24750, AT1G37037, AT4G39060, NAC020, RR21, AT2G23360, AT5G35339, AT5G43040, AT4G09110, PSY1, NAKR2, AT2G19010, MYB66, CPK17, ACS5, BCDH BETA1, AT5G45410, AT3G28480,
AT3G52535, AT4G24970, AT3G01175, AT4G16400, AT1G70740, CDI, XTH20, AT5G66310, AT4G27660, HCF153, CYP71B7, AT5G12880, AT3G33131, AT5G62350, AT1G33230, AT1G77095, PLL2, SEC8, UTR2, AT5G47740, ACS2, MYB108, AT5G48860, AT5G57230, AT1G52100,
AT1G28307, XEG113, AT5G19230, AT3G07030, AT3G51360, AT3G50860, CWINV2, AT2G46662, TRFL1, AT3G45410, AT2G05260, AT2G38255, AT4G26550, AT3G19400, AT5G64541, IDD12, EER4, AT1G05700, PIP5K3, AT4G20450, AT2G44340, CYP78A6, AT1G59770, CRK26, AT3G44150,
AT5G53590, AT1G06923, AT5G37790, LCR48, ARSK1, AT1G66710, AT3G17780, ARR4, AT5G46550, AT4G34400, AT5G23989, AT2G41170, AT1G35545, CYP71B2, MAP70-3, AT4G02940, CRF2, AT1G78190, AT5G28894, AT4G06632, AT2G16592, SAB, AT3G61160, EMB1303, ANT,
AT5G21280, AT3G54980, WRKY62, AT4G18205, AT4G11521, EXO70H1, AT5G41100, AT2G23321, AT3G30281, RFO1, AT1G78060, VSR7, AT1G11160, AT4G06700, TSD2, AT2G32295, AT1G43980, AT1G08050, TPS8, XGD1, CP1, ZIP2, THE1, CPSF160, LPR1,
ATVPS33, AT1G35340, AT4G24840, PTR4, DLAH, HMA3, AT1G12030, AT3G01960, MYB1, AT5G26700, RIN3, WRKY42, AT2G42460, AMT1;1, TEL2, AT1G49050, AT2G27320, AT5G21940, OFP13, AT1G50450, OPT7, AT1G15800, EMB3114, scpl20, AT4G30640,
AT5G58720, AT5G52800, CYP704A2, AT1G08350, AT3G05950, AT3G45420, ILR3, AT1G63820, AT1G73970, AT2G13940, AT5G36930, XIH, AT2G03810, AT2G26360, AT2G37975, AT5G24180, AT2G36320, AT3G27910, AT2G13665, AT1G51850, AT1G55100, AT4G19160, AT3G60940, AT1G45015, AT3G54150,
AT5G20050, LOS1, AT4G16230, AT3G63320, AT2G44735, AT3G01720, HR3, PSBW, LNG1, CSLG3, AT2G47680, GRF6, AT3G28510, TBL8, LAZ1, AT2G01790, AT2G43120, AT1G65080, AT3G61270, EMB2271, NAC1, TRE1, AT1G67620, AT2G39210, AT5G37480,
MLO15, AT1G05575, NP1, BNQ2, AT1G52200, CSTF77, NAC044, IAA8, AT4G33830, AT2G39640, ANNAT4, AT2G40920, AAP4, SGT1B, AT2G05760, CPK29, AT1G16225, AAE7, AT4G27020, LAF3, ABCI17, AT2G20320, AT5G14230, AT2G34655, AT5G23700,
AT3G42100, AT3G12915, WRKY49, GEA6, GID1C, AT5G14520, NUDX25, AT5G36240, AT5G52410, AT1G78922, AT1G55830, AT3G57958, ACI1, AT2G30150, CAS1, AT1G22190, SUC2, UPI, AT3G57760, AT1G30640, AT1G13670, MIR779, SOBER1, AT4G26220, CLE6,
AT4G11630, CAT2, AT1G47530, LACS4, AT4G39230, RTFL4, SMC3, EDA3, PUB12, AT1G29850, CHI, STOP1, HR4, AT1G27695, FAH1, CYP705A9, AT4G00300, OASB, AT2G28710, AT1G65850, AT5G59540, AT1G09195, AT4G04985, AT5G06370, AT1G73655,
AT5G05310, DWA3, AT1G60830, AT3G58280, AAC2, AT3G03930, AT5G43910, AT4G28030, KRP6, HAE, SAE2, LCR84, AT1G17860, AT3G44400, KCS12, AT5G42420, GER2, NCED2, AT1G30730, FEI1, SGT1A, AT5G18750, AT5G06490, AT2G15840, ATSYTF,
AT5G39770, AT1G31390, AT2G31860, ABCB15, AT1G48070, CINV1, AT4G31230, AT3G07340, AT5G11940, CYP705A1, FTSZ2-2, NAC032, AT1G10040, AT5G03660, AT2G33950, AT2G07740, FRO5, AT3G15650, ABI3, AT4G03923, AT4G39952, AT3G48710, TTN7, CNBT1, NGA2,
ROPGEF6, ACA9, BAK1, AT5G47250, AT3G55646, AT4G28706, AT2G27770, PSK4, PPC1, GDU5, AT5G28280, AT5G32925, PUP19, KCS1, NRPB4, ATBFRUCT1, CYP78A9, AT1G33817, AT3G21965, WOL, AT2G28200, GAE1, AT1G33612, ATL15, AT3G06130,
OBP2, AT4G26940, AT2G36210, SEN1, AT2G33900, AT3G18450, AT3G11810, AT3G54790, AT3G11590, AT4G23490, TBL28, AT3G56300, AT1G22403, AT3G21351, AT5G51400, ACS6, AT3G52920, 5PTase14, AT1G19380, RBP47A, GAD5, AT3G49300, AT3G51340, AT2G13760, TTL4,
MYB29, SHN2, SBT4.12, AT1G06840, AT4G30020, AT3G27420, CAD6, RBL, AT5G60270, AT4G31650, PERK15, MYB16, AT1G50660, AT1G67328, AGL104, RIF10, AT1G19390, AT3G61980, MAPKKK6, WRKY8, AT2G46735, AT5G22050, TPK1, AT2G17043, PMSR2,
FASS, AT3G60860, AT3G43540, AT2G32220, TZP, PYD2, AT5G55040, CRK2, AT4G09780, AT3G51330, AT1G27120, HMA2, AT1G74840, AT1G74120, TBL42, AT1G70430, GAE6, AT3G19360, AT4G01860, PSAT1, RRS1, ALG10, AT5G09670, MYB121, TAG1,
AT1G28740, AT1G09390, AT2G16760, RTFL8, AT3G29260, AT5G38990, AT2G39920, AT2G39530, AT3G04220, AT1G21200, ABCG1, WAKL6, ERF9, AT4G19925, AT1G76770, AT1G04360, RAC6, CYP86A7, AT4G37900, AT3G21781, AT5G24430, SLD1, ICK3, APX6, AT5G64550,
AT4G09420, AT2G02730, ICK1, PUCHI, AT1G32160, OASC, FP3, CSLA11, AT4G23540, AT1G20430, GRF3, NQR, SRO5, AT5G24230, MAKR1, CLL1, AT3G56550, AT1G78840, AT4G14920, AT3G15120, AT4G35985, AT3G30335, PHT1;4, AT1G49230, AT3G18560,
APTX, AT3G17150, SPL, AT2G46495, ACS1, AT5G60320, AT5G59170, MIR863, GALK, AT3G47590, AT5G23490, AT3G11560, AT4G31660, AT5G65170, AT1G74780, AT5G55056, CYCA2;3, AT4G02370, CCR1, GIK, SULTR1;1, AT2G11150, YUC5, AT1G01390, AT1G60380,
NUDT12, MAG2, AT3G48570, AT3G17850, AT5G64460, KUP7, AT4G14780, HEXO1, AT2G40955, AT1G36070, AT5G41140, NVL, LOG3, AT1G30350, AT2G40995, HEMG2, AOP1, AT5G53110, GPX8, STN7, PIRL8, AT4G17915, ARF11, AT5G62610, AT1G26100,
SCPL51, AT1G68440, FBA6, GSTU9, AFP3, AT3G50130, AT2G31390, AT1G79130, NOP56, MIR845a, SYP73, PUR ALPHA-1, NGA3, AT1G53330, AT5G05090, AT2G28920, MEE16, AT3G54520, AT1G11540, AT4G36700, AT1G56460, PRPL35, OFP15, MIM, AT3G14100,
AT1G72950, PME38, AT3G50340, AT1G54240, AT2G06025, AT4G29780, AT1G54445, MYB102, AT4G31430, AT3G10185, AT5G54145, AT1G02410, PBE1, SCE1, AT2G15690, EXT13, AT5G07710, AT5G39850, RIN4, AT3G49220, AT1G67480, AT2G43610, AT1G05577, AGD8, LTI78,
AT2G11170, AT3G28923, ORC1B, AT1G28720, CEN2, AT2G46150, PG2, AT5G44920, PSK1, RMR1, LBD1, AT3G45670, RLP4, KAN, DFL1, AT2G44220, AT3G41979, WIP4, AT2G43620, WRKY55, AT5G41810, AT5G48900, CNGC14, AT1G80610, AT1G05510,
AT3G27325, ADR1, MES15, IRX1, PES2, DCP2, AT5G11560, AT5G48430, AT4G26483, AT4G35110, AT5G64830, AT4G08555, AT1G79740, AT4G14990, AT1G60420, AT5G09290, NLP7, AT4G32000, AT5G08310, AT1G28680, CAMS1, AT5G15260, RPS6, ESP, UGD2,
AT5G58412, SKB1, FIP2, FDM1, AT3G21540, AT2G44120, AT3G19240, AT5G44530, AT3G28530, AT4G11900, AT5G14940, DUR3, AT5G34868, MAKR5, APRL5, AT1G67310, AT4G33467, NRT1:2, AT4G27620, ENODL16, ABCB11, AT1G07175, AT5G43066, AT1G57690, AT2G23950,
MYBR1, AT5G04420, CML43, AT5G39030, AT1G50380, HXK2, BFT, AT2G21230, IPT1, AT1G06980, AT1G05020, AT2G04100, AT4G10980, AT1G52710, LSM3B, AT2G33760, AT1G12160, AT3G09735, AT5G51180, AT3G55790, AT4G34170, AT5G60980, AT5G35540, AT2G36860, AT1G17930,
ARAD2, AT4G01925, TI1, AT3G15115, AT1G27930, AT5G64120, DABB1, AT3G11420, AT1G45207, MIR827, AT1G75163, AT2G16250, AT5G28310, RLP13, SMZ, AT5G06560, AT3G29785, AT1G08210, AT1G21010, PAT1, AT1G69150, KCS6, PP2-B2, AT5G40981, ETG1,
AT1G45231, CYP86A2, AT1G50770, CRK15, AT4G23515, DIN10, CYP71A12, AT3G50540, AT2G16410, AT4G33985, ADNT1, B ALPHA, AT2G04860, AT4G08039, AT2G08986, AT1G11360, PEPKR2, AT5G54720, AT2G07070, AT5G38440, LCR12, KCS5, AT4G01245, Hop1, AT5G62760,
AT5G24040, BARS1, AT4G32440, AT3G60410, AT1G14240, LCR5, AT2G28570, AT1G26940, AT4G03965, TH7, SUMO3, AT3G46690, AT3G61763, PGAZAT, AT3G13594, AT3G60286, AT4G40050, AT1G35330, TBL21, AT2G10330, AT3G32975, AT5G61550, GR1, AT2G23710, CYCD3;1,
AT1G76970, AT5G62970, AT3G03590, SEC, AT5G03640, AT4G03480, AT3G20380, AT4G27810, PME61, AT1G30755, CYP705A22, AT3G46730, AT5G36903, AT3G03700, AT3G14910, AT4G14390, MYB4R1, AT5G40860, AT1G13480, AT5G02670, FRK1, AT5G10970, AGL31, AT1G23037, PSBY,
AT2G01370, BSU1, SDG16, AT4G04670, AT5G18661, AT5G39020, MGT4, AT2G18115, AT5G59260, AT5G28823, RK3, NUDT18, AT1G61370, AT4G12010, AT5G08670, NAC047, AT5G17500, VMA10, SEC14, AT5G66390, AT2G39518, LAC5, AT3G44093, EDA31, AT5G53030,
POR C, AT3G09830, AT1G79570, AT4G29590, AT4G01700, AT3G60420, BBX28, AT1G56540, HO4, NAS4, AT2G29220, AT5G11027, CXE20, AT4G22840, MC6, ADT4, AT5G19350, LCR16, AT3G52520, AT2G32170, iPGAM2, YLS5, DMR6, DGL, AT1G70400,
HIR2, LOV1, AT4G11000, AT2G25355, CYCD4;2, OPCL1, AT1G10090, AT3G01830, SUVR1, AT3G27200, CYS2, AT5G23650, DOF4.3, AT2G33420, FLA15, AT3G13950, CLL2, PTB1, AT4G01960, AT5G01130, AT4G08360, AT5G23340, AT5G54710, AT1G48640, HKT1,
PREP1, AT1G04230, AT1G74060, AT5G25860, MYB21, AT3G54750, AT1G68140, AT1G57670, AT3G20360, CKX7, AT5G06520, AT5G19050, AT2G42110, AT5G37130, AT1G20100, KAT3, PP2-B6, AT4G24060, AT1G03457, HXK3, AT4G34150, MRPL11, APR1, AT2G20350, NRPB2,
AT1G25570, AT5G59360, NAC052, EPF1, AT1G27100, AT5G25451, UVH3, AT5G24610, JAZ10, ABF2, AT3G52480, AT5G23400, DIN9, ABCG30, LCR39, UPS5, RKD4, AT4G00780, AT3G19010, PME3, AT3G18840, SULTR1;2, CEV1, TIR1, AT2G05786,
RBOH F, AT1G55590, AT3G21960, AT1G02030, TPC1, AT5G18500, ABCG12, AT1G54890, WRKY33, AT2G33847, AT4G05060, AT1G11320, AT1G61360, AT5G28600, AT1G51790, AT1G28400, ZTL, AT5G25440, APY1, GH9B16, AT2G24735, UNE17, EMB2729, PUB25, AT1G10180,
AT5G10605, AT3G32023, MOR1, AT1G25460, AT1G62120, AT4G32970, AT2G37900, ABCG25, ESE2, AT4G33400, MAPKKK13, AT1G03830, AT5G11250, AT1G17160, AT1G58130, PH1, MYB41, AT1G55410, AT4G37180, AGD9, AT3G48660, BZIP17, ACLA-3, PP2-B5, CRF5,
HA2, AT5G59270, AT5G65925, AT3G61950, AT1G09980, CPK21, AT4G08340, AT1G71730, AT5G57710, SK32, AT1G49390, LDOX, Cand6, AT1G45238, CIPK13, AT3G11300, VIP4, AT5G25280, CYP705A12, AT5G50190, AT1G05136, AT1G18485, AT3G21810, AT5G48560, AT2G46380,
AT5G65130, AT3G07190, FAS2, AT5G05400, AT5G27095, AT1G29670, AT4G15030, AT1G17230, AT4G33870, RGL2, AT2G47250, CYP705A15, APK2A, AT4G04730, AT5G19473, CYP705A33, AT1G66180, AT4G16840, CYP705A20, AT1G54700, AT2G15830, PIP5K9, ATRX, AT4G28260, CRK24,
SCRL19, AT1G70810, AT1G69550, WRKY72, AMT1;2, AT2G16530, AT3G45260, AT3G09930, AT2G34330, EDA8, AT5G29635, RGA1, MYB87, AT1G70770, AT4G14819, AT5G51795, AT3G17365, AT4G04972, TLP1, AT1G11220, AT5G51490, ZAC, AT5G60250, BZIP27, AT1G15450,
LBD24, AT1G70450, AT2G03580, AT5G42290, AT4G09950, FAR1, AT3G49130, AT3G13820, AT3G29690, pEARLI4, SCPL15, AT5G43100, AT3G45200, RALFL22, NAC090, AT4G34480, AT3G53668, AT3G12040, MIR397a, AT3G02430, AT5G17110, AT1G64830, AT5G06660, AT3G60780, AT1G51200,
MYB99, AT3G18940, HAT3, AT5G07315, AT2G14870, AT3G01380, AT1G72125, AT1G05085, DWF1, AT1G14455, AT5G44575, AT3G21650, GATA3, AT3G42796, AT5G45240, AT5G42220, AT1G15885, AT3G63360, KOM, AT3G25240, AT5G47225, AT5G25040, AT2G30220, EIN2, AT1G48210,
AT1G61400, AT1G15530, MOT1, AT4G39830, FRS1, AT4G04296, PUB18, MYB70, LPA1, AT2G43690, AT5G43030, AT5G38270, AT4G19985, AT5G13940, AT2G22030, AT2G31290, CUC2, AT1G22040, AT1G57840, AT1G44160, BPS1, AT1G30780, AT5G60710, BGAL12, AT1G14170,
AT4G13500, AT1G48625, AT5G46950, AT3G04750, MMD1, JAL34, AT3G47830, LPR2, AT4G20006, LSU4, AT5G55100, CYP706A7, AT5G47150, AT2G40113, GFA2, NPR4, AT1G33840, mtACP2, WRKY51, EXO70H5, AT4G25030, MS5, AT3G22920, AT1G27670, EMB3137,
AT2G43890, RLP46, ANK1, AT3G14740, AT3G47543, AT4G29310, AT4G12870, AT4G27120, AT1G19968, AT5G44910, AT1G28850, STP1, AT3G19250, AT5G37240, AT3G47050, AT5G50140, ckl12, AT2G47740, ARCK1, AT2G23330, RPS4, ERF104, AT4G25400, AT3G59765, ATFP8,
GGT1, AT1G53625, AT2G45630, AT5G59790, AT5G64880, AT5G41670, AT4G28080, CESA1, AT1G27330, AT2G25280, HB16, SPPL5, AT5G54920, SDE5, AT1G12423, AT5G23850, AAE18, AT1G22550, SAG20, CRCK1, AT5G12043, AT5G60615, JAZ1, AT1G03740, AT2G44060,
AT5G10110, AMT1;3, ATLIG4, AT4G32360, AT1G30340, EPC1, NIA1, AT2G07180, CPK27, AT1G59660, ZF2, PEN1, AT1G11500, AT5G65500, AT3G50665, UPS1, AT4G25160, AT1G18382, AT2G41178, ATOBGM, AT5G08680, AT1G36350, TT8, SOG1, LCR43,
AT2G04042, AT1G21680, AT4G17215, AT1G80831, AT5G38250, AT1G77890, CCP3, LBD26, AT2G28810, DAR6, NRT2:1, EDA40, KEA6, AT4G03010, AT4G22980, IWS1, AT5G63200, KNAT5, FH4, AT4G30150, AT1G28327, AT3G27390, AT4G00356, AT5G18460, AT5G37072,
AT3G27150, AT1G29710, delta-ADR, SWI3C, AT3G13500, AT5G59990, AT3G18790, CLE12, TGA6, AT4G12840, AT5G23520, AT1G69160, AT5G32628, AT4G28360, AT2G16660, RBOHD, NF-YA8, AT2G37820, AT4G02410, AT2G03250, AT1G14549, SOS2, HAI1, DGAT2, AT3G17410,
CBL7, AT2G25430, AT1G05370, USPL1, KUP6, EC1.4, AT3G12320, AT5G53740, BGLU33, BGLU46, AT2G39410, MORF4, LGT8, AT2G30300, AT4G28703, AT4G14370, AT1G78250, LCR29, AT1G30660, AT5G37210, AT3G62570, BOP1, MIR778, RAN4, AT3G17090,
GLIP5, AT4G37483, GBF3, AT1G02360, HA5, AT4G38030, WRKY48, AT3G57120, CYP705A13, AT1G11670, AT5G51730, AT4G22810, SCL3, XRCC4, AT5G62130, AT3G43850, AT4G09770, AT5G27220, IGMT4, AT1G51310, MIR166e, ELF4-L1, AT3G25680, LTI65, AT1G47950,
RLP53, LOG5, AT5G67340, scpl26, AT5G29024, AT2G37540, PGL1, MES17, AT1G05291, AT5G54620, LOG1, AT3G55940, SAMC1, AT3G59470, P5CS1, AT1G77780, AT1G73850, IPP2, NPC1, AT5G26130, c-NAD-MDH1, VGT1, AT5G16170, AT1G17940, KCO5,
SYP32, AT1G70550, HCD1, emb1967, IAA14, AGP22, AT1G30860, AT2G46494, AT5G58150, LPPepsilon1, AT5G06740, AT4G24920, ALMT12, AT4G40070, SIP1, AT5G54148, AT1G22810, AT5G10820, NUDT4, HB26, TAP38, AT1G27890, AT1G51860, AT4G35710, AT2G14635,
AGO4, AT5G60580, HB53, AT4G15260, XTH18, BSK7, AT1G05450, ANAC026, GAMMA-TIP, XIA, RVE8, AT5G29550, OBE2, ZW9, AT1G52900, MYB86, AT5G36937, AT3G56720, LIG1, AT1G11925, GAUT6, AT3G23175, AT5G41660, AT5G07360, AT2G40820,
AT5G01570, AT5G66340, PHT4;1, AT1G52110, SNL4, MYB51, WAKL2, AT5G25530, AT2G43850, NAC001, AT5G49470, AT1G06135, AT2G45220, AT4G33590, AT5G54760, GH9B1, AT1G23710, RRTF1, AT2G36440, CYP84A4, AT4G03380, AT5G57150, AT2G37780, AT3G61810, RGLG4,
PP2-A5, AT2G33930, WRKY71, AT2G34190, AT4G25740, LCR31, AT1G66553, MKS1, AT5G46720, CYP96A5, NPY5, AT4G16355, AT1G09400, UGT84A4, AT5G61540, AT5G47950, AT4G36500, AT3G20270, AT1G27170, AT3G58200, AT1G26380, AT5G13030, AT5G45780, BEN1, AT5G38130,
IPT5, AT3G59300, GRP17, AT5G06125, PUX4, ENGase85A, FHY1, CHX9, STZ, AT4G17505, NAC2, GDAP1, AT5G06540, GLP8, RBP47C, AT3G31051, RLP52, AT3G18280, AT5G44600, AT5G48140, AT4G29770, AT5G46840, PLDALPHA2, AT2G25460, AT3G19430,
HESO1, AT5G10830, scpl14, AT1G24068, AT3G58940, AT5G38340, AT4G23610, AT2G18690, AT5G08540, AT1G12890, AT4G11940, AT1G25390, AT1G14688, CAX5, CYP78A5, AT4G08691, AT1G61270, AT5G51590, AT5G39090, AT3G51890, UMAMIT24, AT2G45850, CAT8, AT1G14730, AT2G36470,
LOG6, RHS8, EMB2423, AT1G47860, MSRB7, MYB73, AT1G21520, AT5G11970, AT1G55928, LOL2, GH9C3, HAOX1, AT4G32030, AT3G24518, AT2G18010, AT2G42100, CLPP4, AT2G11610, CMPG2, AT5G05230, AT5G37540, PAL1, VSR5, AT5G10695, VIK,
TRM3, PERK9, AT3G29680, ABCG41, AT5G29060, AT1G76600, AT5G12300, AT5G18360, VRN1, AT5G10130, NCED3, AT5G38212, AT3G60920, AT1G53370, SKS6, AT1G34750, RRA3, AT1G06000, AT3G18640, AT5G57820, ATB' GAMMA, AT5G53486, AT2G46535, AT5G55610, AT1G55880,
WRKY22, ARR3, AT3G46990, CKA1, AT5G31821, AT2G38010, AT5G61890, AK-HSDH II, CRF11, GSTF2, AT5G11090, AT4G31985, CBL9, AT4G06585, PMD2, SZF1, LCR34, CMT1, AT4G23520, XTH30, ATM1, AT3G28630, SAUR9, AT5G35370, TY1,
DCL3, AT4G02480, AT4G10507, CYP38, PEN2, AT3G29240, CCR4, AGP18, VDAC1, AT3G22845, AT4G11290, AT1G70970, AT4G20470, AT4G27657, AT3G43570, MTHFR1, PAH2, AT5G54460, AT1G10050, AT4G23760, TRM23, J3, AT3G23570, GPAT6, AT5G24250,
AT4G10730, AT4G36945, AT5G46510, AT3G06620, MIR869, AT5G44680, LIP1, AT5G14330, AT1G60760, AT2G17000, ACS3, LCR17, ACA2, AT5G57500, AT1G07190, AT2G39540, RPS2, AT5G10010, EP3, AT4G19930, ELF4-L4, AT4G15740, OXS2, AT3G54680, AT1G01453,
AT2G39960, MIR162a, AT3G47490, SWEET7, PUB22, TAF6B, AT5G51780, NAC094, MES14, AT3G27845, AT2G27590, AT2G36560, AT4G16141, AT5G12340, HVA22J, AT5G41380, BSK1, AT3G11860, AT4G05170, EMB3127, AT2G23520, AT5G44550, AT3G46360, PMT5, AT4G37250,
AT1G51970, AT3G17225, AT5G48605, AT4G24090, SAC3C, AT2G14880, AT5G03495, CIP111, AT3G29000, AT4G01897, OPT6, URED, AT5G08690, AT1G43895, AT4G36960, AT5G38310, AT1G24733, AGP16, AT2G36255, AT1G09370, AT3G45180, AT5G66490, AT2G23450, AT2G45360, PYL7,
AT4G22620, GATA5, AT1G55040, AT3G30187, AT1G21920, AT5G35580, AT1G67570, UMAMIT37, AT4G01460
